DNA damage tolerance
Dictyostelium discoideum, Gene Ontology annotations

A process that promotes the bypass of single-stranded DNA lesions encountered by DNA polymerases during DNA replication, thereby preventing replication fork stalling and allowing completion of DNA replication without removing the damage.

Identifier: GO:0006301
Synonyms: postreplication DNA repair; postreplication repair
Parent terms: is a DNA metabolic process; is a DNA damage response; part of DNA replication
Child terms with annotated genes: translesion synthesis (6)
Aspect: biological process
Evidence codes: IBA biological aspect of ancestor; IEA electronic annotation; ISS sequence or structural similarity

Genes annotated directly (5):
- rad18 (C3HC4-type zinc finger-containing protein): involved in, IEA; IBA
- ube2v (hypothetical protein): involved in, IBA
- msh2 (DNA mismatch repair protein): involved in, ISS
- pan2 (WD40-like domain-containing protein): acts upstream of or within, ISS
- ube2n (hypothetical protein): involved in, IBA

Further genes annotated to more specific terms (6):
- DDB_G0278367 (hypothetical protein)
- DDB_G0276867 (proliferating cell nuclear antigen family protein)
- polZ (DNA polymerase zeta catalytic subunit)
- DDB_G0287149 (UMUC-like DNA-repair protein)
- pcna (proliferating cell nuclear antigen)
- DDB_G0269072 (hypothetical protein)
